Organism: Rattus norvegicus
Source: Gene Ontology annotations
Aspect: biological process
Evidence codes: IEA electronic annotation; ISO sequence orthology

Genes annotated directly (1):
- Trpa1 (transient receptor potential cation channel, subfamily A, member 1): involved in, IEA; ISO

GO term: cellular response to food
Any process that results in a change in state or activity of a cell (in terms of movement, secretion, enzyme production, gene expression, etc.) as a result of a food stimulus; food is anything which, when taken into the body, serves to nourish or build up the tissues or to supply body heat.
Identifier: GO:0071240
Parent terms: is a response to food; is a cellular response to chemical stimulus
